# lysosomal membrane organization

Organism: Homo sapiens
Source: miEAA, miRPathDB GO Biological process mature

microRNAs (1):
- hsa-miR-95-5p
